# lethal congenital contracture syndrome 5

Organism: Homo sapiens
Source: Alliance of Genome Resources disease annotations
Evidence codes: IAGP association of genotype and phenotype

A lethal congenital contracture syndrome characterized by decreased fetal movements, joint contractures, hypotonia, skeletal abnormalities with thin bones, and brain and retinal hemorrhages that has material basis in homozygous mutation in the DNM2 gene on chromosome 19p13.

Associated genes (1):
- DNM2 (dynamin 2): implicated, IAGP

Identifier: DOID:0061261
Synonyms: FETAL AKINESIA-CEREBRAL AND RETINAL HEMORRHAGE SYNDROME; LCCS5; lethal centronuclear myopathy, autosomal recessive
Parent terms: is a lethal congenital contracture syndrome
